Organism: Caenorhabditis elegans
Source: WormEnrichr library GO Biological Process 2018
Set type: genes annotated to a Gene Ontology biological process

Genes (9):
elt-4, elt-6, egl-18, end-1, end-3, elt-1, elt-2, elt-7, vps-16

Set: digestive system development (GO:0055123)
